# epithelial tube formation (GO:0072175)

Organism: Homo sapiens
Source: miEAA, GO Annotations indirect mature

microRNAs (69):
hsa-miR-4492 hsa-miR-4264 hsa-miR-4446-3p hsa-miR-570-3p hsa-miR-125b-5p hsa-miR-6779-3p hsa-miR-34a-5p hsa-miR-3605-3p hsa-miR-215-5p hsa-miR-34c-5p hsa-miR-4721 hsa-miR-6828-5p hsa-miR-6791-5p hsa-miR-186-5p hsa-miR-199b-5p hsa-miR-4456 hsa-miR-199a-5p hsa-miR-4694-3p hsa-miR-6842-3p hsa-miR-96-5p hsa-miR-509-3-5p hsa-miR-7847-3p hsa-miR-4430 hsa-miR-6079 hsa-miR-186-3p
hsa-miR-6507-5p hsa-miR-4292 hsa-miR-6876-3p hsa-miR-4797-3p hsa-miR-8071 hsa-miR-4308 hsa-miR-3652 hsa-miR-124-3p hsa-miR-4498 hsa-miR-5589-5p hsa-miR-3686 hsa-miR-5588-3p hsa-miR-145-5p hsa-miR-671-5p hsa-miR-3165 hsa-miR-6880-5p hsa-miR-545-5p hsa-miR-3064-5p hsa-miR-5001-5p hsa-miR-3677-3p hsa-miR-1271-5p hsa-miR-10a-3p hsa-miR-5093 hsa-miR-192-5p hsa-miR-524-5p
hsa-miR-1249-5p hsa-miR-4778-5p hsa-miR-6504-5p hsa-miR-4505 hsa-miR-449b-5p hsa-miR-5195-3p hsa-miR-626 hsa-miR-182-5p hsa-miR-5787 hsa-miR-762 hsa-miR-155-5p hsa-miR-449a hsa-miR-26b-5p hsa-miR-520d-5p hsa-miR-2114-5p hsa-miR-6515-5p hsa-miR-6797-5p hsa-miR-1825 hsa-miR-548au-3p
